Disease: peroxisome biogenesis disorder 10B
Species: Xenopus laevis
Database: Alliance of Genome Resources disease annotations
Description: A peroxisomal biogenesis disorder that is characterized by the overlapping phenotypes of neonatal adrenoleukodystrophy and infantile Refsum disease and that has material basis in compound heterozygous mutation in the PEX3 gene on chromosome 6q24.
Identifier: DOID:0081440
Synonyms: PBD10B
Parent terms: is a autosomal recessive disease; is a peroxisomal biogenesis disorder
Evidence codes: IEA electronic annotation

Associated genes (1):
- pex3.L (peroxisomal biogenesis factor 3 L homeolog): implicated via orthology, IEA based on PEX3 (Hsa)
